NIMA-related kinase 7 (NEK7)
Therapeutic Target Database, literature-reported target

Gene: NEK7
Synonyms: Serine/threonine-protein kinase Nek7; NimA-related protein kinase 7; Never in mitosis A-related kinase 7
EC number: EC 2.7.11.1
Function: Protein kinase which plays an important role in mitotic cell cycle progression. Required for microtubule nucleation activity of the centrosome, robust mitotic spindle formation and cytokinesis. Phosphorylates RPS6KB1.

Drugs by highest clinical status
Investigative: PMID20462760C22 (inhibitor)
